ZNF24 (zinc finger protein 24) (part 2 of 2)
Homo sapiens, TFLink, small- and large-scale evidence

Targets, continued:
MPHOSPH9 MPLKIP MPND MPP1 MPRIP MPZ MR1 MRAS MRGPRD MRM1 MRM2 MROH7 MRPL1 MRPL11 MRPL13 MRPL16 MRPL17 MRPL20 MRPL21 MRPL22 MRPL24 MRPL27 MRPL3 MRPL30 MRPL33
MRPL34 MRPL35 MRPL39 MRPL4 MRPL40 MRPL42 MRPL44 MRPL45 MRPL47 MRPL48 MRPL50 MRPL51 MRPL53 MRPL54 MRPL58 MRPL9 MRPS12 MRPS14 MRPS15 MRPS16 MRPS18B MRPS23 MRPS24 MRPS27 MRPS31
MRPS33 MRRF MRS2 MRTFB MRTO4 MSANTD3 MSH3 MSH5 MSL3 MSLN MSLNL MSMO1 MSRB2 MTA2 MTARC1 MTBP MTCH2 MTCL2 MTERF1 MTERF4 MTF2 MTFP1 MTFR1 MTFR2 MTG2
MTHFD2 MTHFD2L MTIF2 MTLN MTMR10 MTMR11 MTMR14 MTMR4 MTMR9 MTO1 MTRES1 MTRF1L MTRFR MTTP MTUS1 MUC1 MUC21 MUC3A MUC4 MUC5AC MVK MX1 MXD3 MXI1 MXRA7
MYADM MYB MYBPC2 MYBPC3 MYBPHL MYCBP2 MYCL MYD88 MYDGF MYEOV MYH10 MYH13 MYH14 MYH7 MYH9 MYL11 MYL12A MYL12B MYL4 MYL6 MYL6B MYLIP MYNN MYO18A MYO18B
MYO19 MYO1B MYO1C MYO1D MYO3A MYO7A MYO9A MYO9B MYOM2 MYSM1 MZT2A MZT2B N4BP2 N4BP2L2 N4BP3 NAA10 NAA15 NAA16 NAA20 NAA38 NAA40 NAA50 NAA80 NAALADL2 NAB2
NACC1 NADK NADK2 NAE1 NAF1 NAGA NAGK NAGLU NAGPA NAIF1 NALF1 NANP NAPA NAPEPLD NAPSA NARF NARS2 NAT10 NAT8 NATD1 NBAS NBEAL2 NBL1 NBPF1 NBPF11
NBPF14 NBPF15 NBPF19 NBPF9 NCAM1 NCAM2 NCAN NCAPD2 NCAPD3 NCAPG NCAPG2 NCAPH2 NCBP1 NCBP2 NCBP2AS2 NCBP3 NCF1 NCKAP5L NCLN NCOA1 NCOA2 NCOA3 NCOA5 NCOA6 NCOA7
NCOR2 NCR1 NCR3LG1 NCS1 NDC80 NDE1 NDEL1 NDFIP1 NDRG1 NDRG2 NDRG3 NDST1 NDST2 NDUFA10 NDUFA11 NDUFA12 NDUFA13 NDUFA2 NDUFA3 NDUFA7 NDUFA9 NDUFAB1 NDUFAF1 NDUFAF2 NDUFAF4
NDUFAF5 NDUFB1 NDUFB3 NDUFB5 NDUFB7 NDUFB8 NDUFB9 NDUFC2 NDUFC2-KCTD14 NDUFS3 NDUFS4 NDUFS5 NDUFS7 NDUFV1 NDUFV3 NEBL NECAB2 NECAP1 NECAP2 NEDD1 NEDD9 NEK1 NEK2 NEK4 NEK6
NEK7 NEK8 NEK9 NELFB NELFCD NEMF NEMP1 NENF NES NEU1 NEU4 NEURL2 NEURL4 NEUROG2 NFASC NFATC3 NFE2 NFE2L1 NFE2L2 NFIC NFIL3 NFIX NFKBIA NFKBID NFKBIE
NFU1 NFX1 NGFR NGLY1 NGRN NIBAN1 NIBAN3 NICN1 NID1 NIF3L1 NIPA1 NIPA2 NIPAL1 NIPAL3 NIPBL NIT2 NKAIN4 NKAPD1 NKD1 NKD2 NKIRAS1 NKX3-2 NLE1 NLK NLRP14
NLRX1 NME1 NME2 NMNAT1 NMNAT3 NMRAL1 NMT1 NMU NMUR1 NNMT NNT NOB1 NOC4L NOCT NOL10 NOL12 NOL6 NOL7 NOL8 NOL9 NOLC1 NOM1 NOP10 NOP16 NOP2
NOP53 NOSIP NOTCH1 NOTCH2 NOTCH2NLA NOTCH4 NOXA1 NOXO1 NPAT NPDC1 NPIPB8 NPL NPRL3 NPTN NPTXR NPW NQO1 NQO2 NR0B2 NR1D1 NR1H2 NR1H3 NR2C1 NR2C2 NR2F1
NR2F2 NR2F6 NR4A2 NR4A3 NR6A1 NRAS NRBF2 NRBP2 NRF1 NRK NRN1 NRP2 NRSN2 NRTN NRXN2 NSA2 NSD2 NSD3 NSFL1C NSL1 NSMAF NSMCE1 NSMCE2 NSMCE4A NSUN2
NSUN7 NT5C2 NT5C3B NT5DC2 NT5DC3 NTAN1 NTHL1 NTMT1 NTNG1 NTRK1 NUBP1 NUCB2 NUCKS1 NUDCD2 NUDCD3 NUDT15 NUDT18 NUDT19 NUDT2 NUDT3 NUDT5 NUDT6 NUDT8 NUDT9 NUF2
NUFIP2 NUMA1 NUMBL NUP107 NUP133 NUP155 NUP210 NUP214 NUP37 NUP42 NUP43 NUP50 NUP54 NUP62 NUP98 NUPR1 NUS1 NUSAP1 NUTM1 NVL NXN NXPH1 NXPH3 NXT2 NYAP1
OAS3 OAT OAZ3 OBI1 OBSL1 OCIAD2 OCRL ODAD1 ODAD2 ODAD4 ODC1 ODF4 ODR4 OGA OGFOD1 OGFOD3 OGFRL1 OGT OIP5 OLA1 OLFM1 OMP ONECUT1 OOSP4A OPA1
OPLAH OPRL1 OPTN OR10V1 OR2A5 OR2AT4 OR2D3 OR2V1 OR4K13 OR52M1 OR8B2 OR8D1 ORAI1 ORC1 ORC2 ORMDL1 ORMDL2 OSBP2 OSBPL3 OTOG OTUB2 OTUD3 OTUD4 OTUD6B OTUD7B
OTULIN OVOL2 OXA1L OXCT1 P2RX1 P2RX4 P2RX6 P2RX7 P2RY12 P2RY2 P3H3 P4HA3 PAAT PABIR1 PABPC1 PACSIN2 PADI2 PADI4 PAF1 PAFAH2 PAGR1 PAIP1 PAK1 PAK1IP1 PAK4
PALLD PALM PALM2AKAP2 PALM3 PALS2 PAM PAM16 PAMR1 PANK2 PANK3 PAOX PAPOLA PAPSS1 PAQR4 PAQR9 PARD3 PARD6B PARK7 PARL PARN PARP12 PARP16 PARP2 PARP6 PARPBP
PARVG PATL1 PAWR PAXBP1 PAXIP1 PAXX PBK PBLD PBRM1 PBX2 PC PCBD2 PCBP1 PCBP2 PCBP4 PCCA PCDH1 PCDH9 PCDHAC2 PCDHGA11 PCED1B PCGF1 PCGF2 PCGF5 PCID2
PCLAF PCM1 PCNP PCNT PCNX1 PCNX4 PCOLCE PCSK4 PCSK7 PCSK9 PCYT1A PCYT2 PDCD1 PDCD10 PDCD2 PDCD2L PDCD6IP PDCD7 PDCL PDE11A PDE12 PDE2A PDE3B PDE4A PDE4DIP
PDE6D PDE6G PDE7A PDE8A PDGFB PDGFRB PDHA1 PDIA5 PDIA6 PDIK1L PDK1 PDLIM1 PDLIM5 PDRG1 PDS5A PDSS1 PDSS2 PDXDC1 PDXK PDZD7 PDZD8 PDZD9 PEAK1 PEAR1 PEBP1
PEDS1 PEDS1-UBE2V1 PEMT PEPD PER2 PER3 PERP PES1 PEX11B PEX13 PEX14 PEX3 PEX5 PEX6 PFDN1 PFDN4 PFKFB4 PFKM PFKP PFN2 PFN4 PGAM1 PGAM5 PGAP1 PGAP4
PGBD2 PGBD4 PGBD5 PGD PGGT1B PGM2 PGP PGPEP1 PHAF1 PHAX PHC3 PHF1 PHF10 PHF12 PHF19 PHF20 PHF20L1 PHF21A PHF3 PHF6 PHF8 PHGDH PHIP PHLDA1 PHLDA2
PHLDB1 PHLDB3 PHOSPHO2 PHRF1 PHTF2 PHYH PHYHIPL PHYKPL PI16 PI4K2A PI4KB PIAS1 PIAS3 PIAS4 PICALM PIDD1 PIEZO1 PIGB PIGBOS1 PIGC PIGL PIGM PIGP PIGW PIGX
PIGY PIGZ PIH1D2 PIK3AP1 PIK3C2B PIK3CA PIK3CB PIK3R1 PIK3R2 PIK3R3 PIM1 PIP4K2A PIP4K2B PIP5K1B PIP5KL1 PIPOX PIR PISD PITHD1 PITPNA PITX1 PJA2 PJVK PKD2L2 PKDCC
PKIG PKM PKMYT1 PKN1 PKN3 PKNOX1 PLA2G6 PLAAT4 PLAG1 PLAGL1 PLAGL2 PLAU PLAUR PLBD1 PLBD2 PLCB3 PLCD3 PLCL1 PLCXD2 PLD2 PLD3 PLEKHA4 PLEKHF1 PLEKHG2 PLEKHG4
PLEKHH1 PLEKHH3 PLEKHM1 PLEKHM3 PLIN3 PLK1 PLK3 PLK4 PLLP PLOD1 PLOD2 PLS1 PLSCR1 PLXDC1 PLXNA3 PMPCA PMS1 PNISR PNKP PNMA8A PNN PNPLA6 PNRC1 PNRC2 POC1B
POC1B-GALNT4 PODN POFUT1 POFUT3 POGK POGLUT1 POGLUT3 POLD4 POLDIP2 POLDIP3 POLE2 POLG POLL POLR1A POLR1B POLR1D POLR1G POLR2B POLR2C POLR2D POLR2H POLR2J POLR2J3 POLR2L POLR3A
POLR3B POLR3C POLR3E POM121C POMGNT1 POMT2 POMZP3 POP4 POR PORCN POU2F1 POU2F3 POU3F1 POU6F1 PPA1 PPA2 PPEF1 PPFIA2 PPFIA3 PPFIA4 PPHLN1 PPID PPIG PPIH PPIL3
PPIL6 PPIP5K2 PPM1B PPM1D PPM1F PPM1H PPM1N PPME1 PPP1CA PPP1CB PPP1CC PPP1R12A PPP1R12C PPP1R14A PPP1R14B PPP1R14C PPP1R16A PPP1R16B PPP1R18 PPP1R26 PPP1R35 PPP1R37 PPP1R3B PPP1R3D PPP1R3G
PPP1R9B PPP2R1B PPP2R2A PPP2R2D PPP2R3C PPP2R5A PPP2R5B PPP2R5C PPP3CA PPP3CB PPP4C PPP4R3A PPP4R3B PPP5C PPP5D1P PPP6C PPP6R1 PPP6R3 PPRC1 PPT1 PPT2 PPTC7 PQBP1 PRADC1 PRAME
PRDM1 PRDM10 PRDM15 PRDM2 PRDX1 PRDX5 PRDX6 PRELID2 PRELID3A PREP PREPL PREX1 PRG2 PRICKLE4 PRIM1 PRIM2 PRKAA1 PRKAB1 PRKAB2 PRKACA PRKACB PRKAG2 PRKAR1A PRKAR2B PRKCD
PRKCE PRKCG PRKCH PRKCI PRKDC PRLR PRMT3 PRMT5 PRMT7 PRMT9 PRNP PROCA1 PRORP PROS1 PRPF18 PRPF38A PRPF38B PRPF40A PRPF6 PRPF8 PRPSAP1 PRR11 PRR14 PRRC2A PRRC2B
PRRC2C PRRG2 PRRT1 PRRT3 PRSS16 PRSS22 PRSS23 PRSS27 PRSS3 PRTFDC1 PRTN3 PRUNE1 PRXL2C PSAT1 PSCA PSEN1 PSEN2 PSIP1 PSMA7 PSMB3 PSMB4 PSMB7 PSMC2 PSMC3 PSMC3IP
PSMD1 PSMD10 PSMD11 PSMD12 PSMD14 PSMD3 PSMD6 PSMD7 PSMD8 PSMD9 PSME4 PSMF1 PSMG3 PSMG4 PSPH PSTK PTBP1 PTCD1 PTCD3 PTCH1 PTEN PTGER3 PTGES3L PTGR3 PTMS
PTOV1 PTP4A1 PTP4A2 PTP4A3 PTPA PTPN1 PTPN18 PTPN22 PTPN23 PTPN4 PTPN7 PTPN9 PTPRF PTPRK PTPRS PTTG1 PUM1 PURA PURB PUS1 PUS7 PUS7L PUSL1 PVR PVRIG
PXK PXT1 PXYLP1 PYCARD PYGM PYURF QDPR QKI QNG1 QRSL1 QSOX1 QTMAN QTRT1 QTRT2 R3HCC1 R3HDM2 RAB11A RAB11B RAB11FIP2 RAB13 RAB14 RAB22A RAB27A RAB28 RAB2A
RAB30 RAB31 RAB32 RAB33B RAB34 RAB35 RAB36 RAB39B RAB3B RAB3GAP1 RAB3GAP2 RAB3IL1 RAB40C RAB42 RAB4A RAB4B RAB5A RAB6B RAB8A RABAC1 RABGAP1 RABGAP1L RABGGTA RABGGTB RABL2B
RABL6 RAC1 RAC2 RAC3 RAD1 RAD21 RAD50 RAD51AP1 RAD51B RAD51D RAD52 RAD54B RAD9B RAG1 RAI1 RAI14 RALB RALGDS RAMAC RAMP1 RAN RANBP1 RANBP2 RANBP6 RANBP9
RAP1B RAP1GAP RAP2C RAPGEF3 RAPGEF5 RAPH1 RARA RARG RARS1 RARS2 RASGRF1 RAVER2 RBBP4 RBBP5 RBBP8 RBBP8NL RBCK1 RBFOX2 RBIS RBKS RBL1 RBM10 RBM15 RBM17 RBM19
RBM20 RBM23 RBM25 RBM26 RBM28 RBM3 RBM34 RBM38 RBM39 RBM4 RBM44 RBM45 RBM4B RBM7 RBM8A RBMX RBPMS RBX1 RC3H1 RC3H2 RCAN1 RCC1 RCC1L RCC2 RCHY1
RCL1 RCN1 RCN2 RCOR1 RCOR3 RCSD1 RECQL5 REEP3 REEP5 RELL1 RELT REM1 REPIN1 REPS1 RERE RETREG2 RETSAT REV1 REX1BD REXO1 REXO4 REXO5 RFC1 RFC2 RFC3
RFC4 RFC5 RFESD RFK RFT1 RFTN1 RFWD3 RFX1 RFX3 RFX7 RFXANK RGCC RGL2 RGL4 RGS10 RGS12 RGS19 RGS20 RGS5 RGS6 RGS9 RHAG RHBDD1 RHBDD3 RHBDF1
RHCE RHEB RHOBTB3 RHOC RHOD RHOG RHOQ RHOT1 RHOT2 RHPN2 RIC1 RICTOR RIF1 RILP RILPL2 RIMOC1 RIMS3 RIN3 RING1 RINT1 RIPK1 RIPK2 RIPOR3 RIT1 RITA1
RLF RLN3 RMC1 RMDN1 RMND5A RMP64 RNASE11 RNASE4 RNASEH1 RNASEH2B RNASEK RNASEK-C17orf49 RND2 RND3 RNF11 RNF113A RNF114 RNF115 RNF121 RNF126 RNF130 RNF145 RNF149 RNF150 RNF157
RNF167 RNF168 RNF17 RNF185 RNF187 RNF2 RNF20 RNF213 RNF214 RNF215 RNF216 RNF217 RNF220 RNF227 RNF24 RNF32 RNF38 RNF43 RNF44 RNF7 RNFT1 RNFT2 RNMT RNPC3 RNPEP
RNPEPL1 RNPS1 RO60 ROCK1 ROR2 RP1 RP9 RPA1 RPA2 RPA3 RPAP2 RPF1 RPGR RPGRIP1L RPIA RPL10A RPL11 RPL12 RPL13 RPL13A RPL14 RPL15 RPL18 RPL19 RPL26
RPL26L1 RPL27 RPL29 RPL31 RPL34 RPL35 RPL35A RPL36 RPL36A-HNRNPH2 RPL37 RPL37A RPL38 RPL41 RPL5 RPL6 RPL7A RPL7L1 RPL8 RPLP0 RPLP1 RPN2 RPP14 RPP21 RPP25L RPP40
RPRD1A RPRD1B RPRD2 RPS11 RPS12 RPS13 RPS14 RPS15 RPS16 RPS17 RPS18 RPS19 RPS20 RPS24 RPS26 RPS27 RPS27A RPS28 RPS29 RPS3 RPS3A RPS5 RPS6 RPS6KA1 RPS6KC1
RPS6KL1 RPS7 RPS8 RPTOR RPUSD2 RRAGA RRAGC RRBP1 RREB1 RRM1 RRM2 RRM2B RRP1 RRP12 RRP15 RRP1B RRP36 RRS1 RSAD1 RSAD2 RSBN1 RSF1 RSPH3 RSPH4A RSRC1
RSRP1 RTBDN RTCA RTCB RTEL1 RTL10 RTN2 RTN3 RTN4 RTN4IP1 RTN4R RTRAF RTTN RUBCN RUFY2 RUMY2 RUNX1 RUNX1T1 RUNX3 RUSF1 RUVBL1 RWDD1 RWDD2B RWDD3 RYBP
RYR1 S100A11 S100A2 S100A9 S100Z S1PR4 SAA1 SAAL1 SACK1A SACK1D SACM1L SAE1 SAMD10 SAMD14 SAMD4B SAP130 SAP30BP SAPCD2 SAR1A SAR1B SARAF SARDH SARS2 SART3 SASS6
SAT1 SATB2 SAV1 SAXO1 SAYSD1 SBDS SBK3 SBNO1 SBNO2 SCAF11 SCAF4 SCAF8 SCAMP2 SCAMP4 SCAMP5 SCAND1 SCAND3 SCARA5 SCARB1 SCARB2 SCCPDH SCMH1 SCML2 SCN1B SCN5A
SCN8A SCN9A SCNN1A SCRIB SCRN2 SCRT1 SCUBE1 SCYL1 SCYL3 SDAD1 SDC3 SDCCAG8 SDE2 SDF2L1 SDF4 SDHC SDHD SDK1 SDR39U1 SDSL SEC11A SEC13 SEC14L1 SEC14L4 SEC22B
SEC23IP SEC24A SEC24B SEC24C SEC24D SEC31A SEC61B SEC62 SEC63 SECISBP2L SEH1L SELENOF SELENOH SELL SELPLG SEMA3B SEMA4C SEMA6A SENP1 SENP3 SENP3-EIF4A1 SENP5 SEPSECS SEPTIN1 SEPTIN10
SEPTIN11 SEPTIN5 SEPTIN7 SEPTIN9 SERAC1 SERBP1 SERGEF SERINC5 SERP1 SERPINA1 SERPINA11 SERPINB1 SERPINB6 SERPINH1 SERPINI1 SERTAD2 SESN2 SETD1A SETD2 SETD4 SETD5 SETD6 SETDB2 SF3A3 SF3B6
SFPQ SFSWAP SFT2D1 SFT2D2 SFTPA2 SFXN1 SFXN4 SFXN5 SGK1 SGK3 SGMS1 SGMS2 SGPL1 SGSM1 SGTA SH2B1 SH2B2 SH2B3 SH2D1B SH2D2A SH2D3C SH2D4B SH2D7 SH3BGR SH3BP4
SH3BP5 SH3BP5L SH3GL1 SH3GL3 SH3GLB2 SH3PXD2B SH3TC1 SHARPIN SHB SHF SHFL SHISA8 SHMT1 SHOX2 SHPK SHQ1 SHROOM1 SIAH1 SIAH2 SIGLEC11 SIGLEC12 SIGLEC6 SIK2 SIK3 SIL1
SIN3A SIRAL2 SIRT1 SIRT5 SIRT7 SIX5 SKA1 SKAP2 SKIC3 SKIDA1 SKIL SKP2 SLAIN2 SLAMF6 SLBP SLC11A2 SLC12A2 SLC12A4 SLC12A5 SLC12A6 SLC12A7 SLC13A3 SLC15A3 SLC15A4 SLC16A1
SLC16A5 SLC17A7 SLC18A1 SLC18B1 SLC19A2 SLC20A1 SLC20A2 SLC22A11 SLC22A14 SLC22A16 SLC22A17 SLC22A4 SLC23A3 SLC24A1 SLC25A1 SLC25A11 SLC25A12 SLC25A13 SLC25A16 SLC25A19 SLC25A23 SLC25A24 SLC25A25 SLC25A28 SLC25A30
SLC25A32 SLC25A35 SLC25A37 SLC25A38 SLC25A39 SLC25A4 SLC25A40 SLC25A44 SLC25A5 SLC25A51 SLC25A53 SLC25A6 SLC26A2 SLC26A4 SLC26A6 SLC26A8 SLC26A9 SLC27A1 SLC27A4 SLC27A5 SLC29A2 SLC29A3 SLC29A4 SLC2A1 SLC2A4
SLC2A4RG SLC30A10 SLC30A6 SLC30A9 SLC31A1 SLC33A1 SLC33A2 SLC35A3 SLC35B2 SLC35B3 SLC35D4 SLC35E1 SLC35E2A SLC35F1 SLC35F5 SLC36A1 SLC37A3 SLC38A10 SLC38A6 SLC38A7 SLC38A8 SLC39A10 SLC39A11 SLC39A13 SLC39A14
SLC39A3 SLC39A6 SLC3A2 SLC43A1 SLC44A1 SLC44A2 SLC46A3 SLC49A4 SLC4A1AP SLC4A2 SLC4A5 SLC50A1 SLC51A SLC51B SLC5A11 SLC5A5 SLC60A1 SLC60A2 SLC66A1 SLC66A2 SLC6A19 SLC71A1 SLC71A2 SLC71A3P SLC7A6
SLC8A2 SLC8B1 SLC9A1 SLC9A8 SLC9B2 SLC9D1 SLCO1A2 SLCO2B1 SLIRP-OT1 SLK SLTM SLU7 SLX4IP SLX9 SMAD1 SMAD3 SMAD4 SMAD6 SMAD7 SMAGP SMAP2 SMARCA2 SMARCAD1 SMARCAL1 SMARCC1
SMARCC2 SMARCD1 SMARCD2 SMARCD3 SMARCE1 SMC2 SMCHD1 SMCO1 SMCO4 SMG5 SMG7 SMG8 SMG9 SMIM1 SMIM12 SMIM13 SMIM15 SMIM18 SMIM29 SMIM30 SMIM5 SMIM8 SMLR1 SMPD2 SMPD4
SMURF2 SMYD3 SNAI1 SNAP23 SNAP29 SNAP47 SNAPC2 SNAPC3 SNAPC5 SNF8 SNN SNPH SNRNP25 SNRNP27 SNRNP35 SNRNP40 SNRPA SNRPA1 SNRPB SNRPD1 SNRPD3 SNRPE SNRPG SNTA1 SNTB2
SNX10 SNX12 SNX14 SNX16 SNX18 SNX2 SNX21 SNX25 SNX27 SNX29 SNX3 SNX30 SNX33 SNX5 SNX8 SOAT1 SOCS2 SOCS5 SOCS7 SOD2 SOHLH2 SORBS1 SORBS2 SORCS2 SORT1
SOST SOWAHC SOX8 SP1 SP4 SP7 SP8 SPACA5 SPACA6 SPAG1 SPAG4 SPAG7 SPAG8 SPATA2 SPATA31H1 SPATS2L SPC25 SPDEF SPDYC SPECC1 SPEG SPEN SPG11 SPG21 SPHK2
SPI1 SPIDR SPIN2B SPINT2 SPIRE2 SPMIP3 SPN SPNS1 SPOCD1 SPOP SPPL2A SPPL2B SPPL3 SPRED1 SPRED2 SPRING SPRY2 SPRY3 SPRY4 SPRYD4 SPSB1 SPSB2 SPTA1 SPTAN1 SPTB
SPTBN2 SPTBN4 SPTSSA SQSTM1 SRC SRCAP SRCIN1 SRD5A3 SREBF1 SREBF2 SREK1 SREK1IP1 SRFBP1 SRGAP2C SRGAP3 SRP19 SRP72 SRP9 SRPK1 SRPK2 SRPRB SRRM2 SRRM3 SRRM5 SRSF1
SRSF10 SRSF11 SRSF2 SRSF3 SRSF4 SRSF6 SRSF7 SRSF9 SRXN1 SSBP1 SSBP2 SSBP4 SSC5D SSH1 SSNA1 SSR4 SSU72 SSX2IP ST3GAL1 ST3GAL2 ST3GAL3 ST3GAL4 ST6GALNAC1 ST6GALNAC2 ST6GALNAC4
ST7 ST8SIA6 STAC3 STAG1 STAP2 STAR STARD10 STARD3NL STARD6 STAT1 STAT3 STAT5B STAT6 STAU2 STEAP1 STEAP1B STEAP3 STEEP1 STIL STIM1 STIP1 STK10 STK17B STK25 STK26
STK3 STK32C STK33 STK38 STK4 STK40 STKLD1 STMN3 STMP1 STN1 STOM STOX1 STPG1 STRA6 STRAP STRBP STRIP1 STRN STRN3 STRN4 STT3B STUB1 STUM STX10 STX16
STX16-NPEPL1 STX18 STX1A STX1B STX2 STX3 STX6 STX8 STXBP3 STXBP5 STYK1 STYXL1 SUCLA2 SUDS3 SUGCT SUGT1 SULT2B1 SULT6B1 SUMF1 SUMO2 SUOX SUPT3H SUPT4H1 SUPT5H SUPT7L
SUPV3L1 SURF1 SURF2 SURF4 SURF6 SUSD1 SUSD4 SUSD6 SUV39H2 SUZ12 SVBP SVOP SWI5 SWSAP1 SYCE1L SYCE2 SYCP2 SYCP2L SYF2 SYMPK SYN1 SYNCRIP SYNGR1 SYNGR2 SYNGR3
SYNGR4 SYNJ2 SYNM SYNPO2 SYP SYPL1 SYS1-DBNDD2 SYT11 SYT12 SYT16 SYT17 SYTL5 SYVN1 SZT2 TAB2 TACC2 TACC3 TACO1 TADA1 TADA3 TAF10 TAF11 TAF12 TAF13 TAF1B
TAF1D TAF3 TAF4B TAF6L TAF8 TAF9 TAFA2 TAGLN2 TAL1 TANC1 TANGO6 TAOK1 TAP2 TARBP2 TARDBP TARS1 TARS2 TAS1R1 TASOR TASOR2 TATDN1 TATDN3 TAX1BP1 TBC1D10A TBC1D12
TBC1D13 TBC1D15 TBC1D17 TBC1D19 TBC1D2 TBC1D20 TBC1D2B TBC1D32 TBC1D4 TBC1D5 TBC1D9 TBCB TBCC TBCD TBK1 TBL1X TBL1XR1 TBL2 TBL3 TBPL1 TBR1 TBX10 TBX19 TBX3 TBX6
TBXA2R TBXAS1 TC2N TCAIM TCEA1 TCEANC TCEANC2 TCERG1 TCF12 TCF3 TCHP TCIRG1 TCP1 TCP10L TCP11L2 TCTA TCTN2 TCTN3 TDG TDH TDP1 TDP2 TDRD7 TDRKH TEAD3
TEC TECR TEDC1 TEFM TELO2 TENT2 TENT4A TENT4B TERF2 TES TESMIN TEX10 TEX13D TEX15 TEX19 TEX261 TEX30 TEX38 TEX9 TF TFAM TFAP2A TFB1M TFE3 TFEB
TFG TFIP11 TFR2 TFRC TG TGFBI TGFBR1 TGFBR3 TGFBRAP1 TGIF2 TGIF2-RAB5IF TGM2 TGOLN2 TGS1 THADA THAP1 THAP11 THAP2 THAP6 THAP7 THAP8 THAP9 THEM4 THEM6 THOC2
THOC5 THOC6 THOC7 THOP1 THPO THRAP3 THRB THSD4 THUMPD1 THUMPD2 THUMPD3 THY1 TIA1 TIAL1 TIAM1 TIGD5 TIGD6 TIGD7 TIMCC TIMM10 TIMM10B TIMM17B TIMM29 TIMM44 TIMM50
TIMM8B TIMM9 TIMP1 TINAGL1 TINF2 TIPIN TIPRL TJP1 TJP2 TJP3 TK2 TKT TLCD1 TLCD3A TLCD3B TLCD4 TLCD4-RWDD3 TLE2 TLE3 TLK1 TLK2 TLNRD1 TLR1 TLR6 TLR9
TM2D1 TM2D3 TM4SF19 TM6SF1 TM7SF3 TM9SF3 TM9SF4 TMA16 TMBIM6 TMC6 TMC8 TMCC2 TMCC3 TMCO1 TMCO4 TMED1 TMED10 TMED2 TMEM116 TMEM119 TMEM121B TMEM126A TMEM128 TMEM132A TMEM135
TMEM138 TMEM140 TMEM145 TMEM150A TMEM151B TMEM164 TMEM165 TMEM168 TMEM179B TMEM18 TMEM187 TMEM200B TMEM201 TMEM214 TMEM221 TMEM222 TMEM229B TMEM231 TMEM233 TMEM234 TMEM242 TMEM245 TMEM247 TMEM248 TMEM250
TMEM254 TMEM255A TMEM259 TMEM263 TMEM267 TMEM268 TMEM35B TMEM37 TMEM41A TMEM42 TMEM50B TMEM59 TMEM60 TMEM63A TMEM63B TMEM68 TMEM69 TMEM74B TMEM79 TMEM80 TMEM87A TMEM87B TMEM8B TMEM94 TMEM97
TMEM98 TMIE TMPO TMPPE TMPRSS11F TMPRSS5 TMSB10 TMSB4X TMTC3 TNFRSF10A TNFRSF10B TNFRSF12A TNFRSF1B TNFRSF21 TNFRSF8 TNFSF13B TNFSF9 TNIK TNIP2 TNK2 TNNI2 TNNI3K TNNT1 TNPO1 TNPO2
TNPO3 TNRC18 TNRC6A TNRC6C TNS1 TNS2 TNS4 TOB1 TOB2 TOM1 TOMM20 TOMM22 TOMM40 TOMM5 TOMM6 TOMM70 TONSL TOP2B TOP3B TOP6BL TOPBP1 TOR1A TOR1AIP1 TOR1B TOR4A
TP53BP1 TP53BP2 TP53I13 TPD52L2 TPH2 TPK1 TPM2 TPM4 TPP1 TPP2 TPR TPRA1 TPRN TPX2 TRA2A TRABD2B TRAF3IP3 TRAF4 TRAF5 TRAF6 TRAF7 TRAFD1 TRAJ7 TRAK2 TRAM1
TRAM2 TRAP1 TRAPPC1 TRAPPC10 TRAPPC12 TRAPPC2 TRAPPC2B TRAPPC3 TRAPPC6B TRAPPC8 TRAPPC9 TRDMT1 TREML2 TRERF1 TREX1 TRGV3 TRIAP1 TRIB1 TRIB2 TRIB3 TRIM2 TRIM22 TRIM24 TRIM25 TRIM32
TRIM35 TRIM37 TRIM39 TRIM41 TRIM44 TRIM46 TRIM5 TRIM56 TRIM59 TRIM6-TRIM34 TRIM63 TRIM67 TRIM72 TRIM9 TRIP10 TRIP12 TRIP13 TRIP4 TRIP6 TRMT10A TRMT13 TRMT2A TRMT2B TRMT5 TRNAU1AP
TRNT1 TRPC4AP TRPM7 TRPV4 TRPV6 TRUB2 TSC1 TSC22D1 TSC22D2 TSC22D3 TSC22D4 TSEN15 TSEN2 TSEN34 TSEN54 TSFM TSGA10 TSHZ1 TSHZ2 TSKU TSLIG1 TSLIG3B TSN TSNAX TSNAX-DISC1
TSPAN14 TSPAN18 TSPAN31 TSPAN4 TSPAN8 TSPYL4 TSPYL6 TSR3 TSSK3 TSSK6 TTBK2 TTC1 TTC19 TTC21A TTC21B TTC23 TTC28 TTC3 TTC32 TTC33 TTC39A TTC4 TTC5 TTC9B TTF2
TTI1 TTI2 TTL TTLL1 TTLL12 TTLL4 TTPAL TTYH1 TUBA1A TUBA1C TUBA4A TUBAL3 TUBB2A TUBB4A TUBE1 TUBGCP2 TUBGCP5 TUFT1 TULP1 TULP2 TULP3 TUSC3 TUT1 TUT4 TVP23A
TVP23B TWF1 TXLNA TXN TXNDC11 TXNDC12 TXNDC2 TXNDC5 TXNIP TXNL4B TXNRD2 TYMS TYW2 TYW3 TYW5 U2AF2 U2SURP UAP1 UBA1 UBA2 UBA3 UBA52 UBA6 UBAC2 UBALD1
UBALD2 UBAP1 UBB UBC UBE2B UBE2D3 UBE2D4 UBE2E3 UBE2F UBE2F-SCLY UBE2G1 UBE2H UBE2I UBE2J1 UBE2L3 UBE2L6 UBE2M UBE2N UBE2Q1 UBE2Q2 UBE2Q2P16 UBE2QL1 UBE2R2 UBE2S UBE2V1
UBE2V2 UBE2Z UBE3B UBE3C UBE3D UBE4A UBFD1 UBIAD1 UBLCP1 UBQLN1 UBR1 UBR2 UBR5 UBTD1 UBTD2 UBXN1 UBXN10 UBXN2A UBXN4 UBXN6 UBXN7 UCHL5 UCN3 UCP2 UCP3
UFD1 UFL1 UFSP1 UGCG UHRF1 UHRF2 UIMC1 ULBP1 UNC13B UNC13D UNC45B UNC50 UNC5B UNC79 UNC93B1 UPF1 UPK3BL1 UPP2 UQCC1 UQCC3 UQCC4 UQCC5 UQCC6 UQCR11 UQCRC1
UQCRH URB1 URB2 URGCP URM1 UROS USE1 USH1C USHBP1 USP1 USP10 USP13 USP14 USP15 USP2 USP20 USP22 USP25 USP28 USP3 USP30 USP31 USP32 USP34 USP35
USP38 USP39 USP4 USP42 USP45 USP48 USP49 USP6NL USP9X UTP11 UTP20 UTP25 UTP3 UTP6 UTRN UTS2B VAC14 VAMP5 VANGL1 VAPA VARS1 VARS2 VASP VAT1 VAV1
VCL VCPKMT VDAC2 VEGFA VEPH1 VEZF1 VGF VIL1 VILL VIM VMA12 VMA22 VMP1 VNN3P VOPP1 VPREB1 VPS11 VPS13B VPS13C VPS13D VPS16 VPS26B VPS26C VPS28 VPS29
VPS33A VPS33B VPS36 VPS37D VPS41 VPS45 VPS4A VPS4B VPS50 VPS51 VPS52 VPS53 VPS54 VPS72 VPS9D1 VRK1 VSIG10 VSIG10L2 VSIR VSTM4 VTA1 VWA3B VWA5A VWA7 VWA8
WAC WARS2 WAS WASF1 WASF2 WASHC2A WASHC2C WASHC5 WASL WBP2 WBP4 WDFY3 WDPCP WDR1 WDR11 WDR18 WDR24 WDR25 WDR26 WDR31 WDR33 WDR36 WDR37 WDR38 WDR4
WDR41 WDR43 WDR47 WDR5 WDR53 WDR55 WDR59 WDR62 WDR70 WDR73 WDR74 WDR75 WDR77 WDR83 WDR83OS WDR89 WDR91 WDSUB1 WDTC1 WEE1 WFDC1 WHR1 WIPF2 WIPF3 WIPI2
WIZ WNK1 WNT2B WNT4 WNT5A WRAP53 WSB1 WSCD2 WT1 WTAP WWTR1 XIAP XK XKR6 XKR8 XPNPEP1 XPO1 XPO5 XPO6 XPO7 XPOT XRCC2 XRCC5 XRN1 XTBD1
XXYLT1 XYLB YAE1 YAF2 YARS1 YARS2 YBEY YBX2 YDJC YES1 YIF1B YIPF2 YJU2 YJU2B YKT6 YPEL1 YPEL2 YTHDC1 YTHDC2 YTHDF1 YTHDF2 YWHAG YWHAQ YWHAZ ZAR1
ZBBX ZBED1 ZBED6 ZBED8L ZBTB12 ZBTB14 ZBTB17 ZBTB18 ZBTB21 ZBTB22 ZBTB34 ZBTB35 ZBTB37 ZBTB38 ZBTB39 ZBTB4 ZBTB40 ZBTB41 ZBTB45 ZBTB5 ZBTB6 ZBTB7B ZC3H10 ZC3H11A ZC3H13
ZC3H14 ZC3H6 ZC3H7A ZC3HC1 ZCCHC14 ZCCHC17 ZCCHC2 ZCCHC24 ZCCHC4 ZCCHC9 ZCWPW1 ZCWPW2 ZDHHC12 ZDHHC18 ZDHHC2 ZDHHC24 ZDHHC3 ZDHHC4 ZDHHC5 ZDHHC7 ZEB2 ZER1 ZFAND4 ZFAND6 ZFAT
ZFP1 ZFP30 ZFP36L1 ZFP36L2 ZFP69 ZFP69B ZFP90 ZFPL1 ZFPM2 ZFR ZFTRAF1 ZFX ZFYVE16 ZFYVE26 ZFYVE27 ZFYVE28 ZFYVE9 ZGPAT ZKSCAN2 ZKSCAN4 ZKSCAN8 ZMIZ1 ZMIZ2 ZMPSTE24 ZMYND8
ZNF101 ZNF106 ZNF12 ZNF136 ZNF148 ZNF160 ZNF165 ZNF175 ZNF18 ZNF181 ZNF182 ZNF184 ZNF189 ZNF195 ZNF197 ZNF202 ZNF205 ZNF217 ZNF219 ZNF22 ZNF221 ZNF23 ZNF230 ZNF24 ZNF25
ZNF250 ZNF253 ZNF260 ZNF263 ZNF266 ZNF274 ZNF275 ZNF276 ZNF280A ZNF280D ZNF292 ZNF3 ZNF320 ZNF335 ZNF33A ZNF33B ZNF358 ZNF367 ZNF382 ZNF391 ZNF396 ZNF397 ZNF398 ZNF404 ZNF408
ZNF414 ZNF418 ZNF425 ZNF426 ZNF43 ZNF441 ZNF444 ZNF445 ZNF451 ZNF461 ZNF48 ZNF487 ZNF493 ZNF496 ZNF500 ZNF501 ZNF502 ZNF511 ZNF511-PRAP1 ZNF517 ZNF518B ZNF540 ZNF547 ZNF554 ZNF561
ZNF562 ZNF563 ZNF564 ZNF566 ZNF572 ZNF576 ZNF579 ZNF581 ZNF582 ZNF585A ZNF587B ZNF589 ZNF593 ZNF596 ZNF598 ZNF608 ZNF609 ZNF611 ZNF616 ZNF621 ZNF623 ZNF627 ZNF628 ZNF629 ZNF638
ZNF639 ZNF641 ZNF646 ZNF652 ZNF653 ZNF655 ZNF668 ZNF670 ZNF670-ZNF695 ZNF672 ZNF674 ZNF688 ZNF692 ZNF7 ZNF704 ZNF705A ZNF707 ZNF709 ZNF710 ZNF746 ZNF75A ZNF764 ZNF768 ZNF77 ZNF770
ZNF771 ZNF775 ZNF780A ZNF783 ZNF785 ZNF786 ZNF790 ZNF813 ZNF821 ZNF830 ZNF837 ZNF839 ZNF865 ZNFX1 ZNHIT6 ZNRF1 ZNRF2 ZNRF3 ZP1 ZPR1 ZRANB3 ZSCAN12 ZSCAN16 ZSCAN25 ZSCAN30
ZSCAN31 ZSCAN5A ZSWIM7 ZSWIM8 ZSWIM9 ZXDC ZYG11B ZYX ZZEF1
